# oxidative stress resistance: decreased (benzoquinone)

Organism: Nakaseomyces glabratus CBS 138
Source: Candida Genome Database phenotype annotations

Genes whose perturbation gives this phenotype (1):
- PST2: null, haploid, classical genetics PMID:33630938

Parent terms: is a oxidative stress resistance: decreased
